Organism: Homo sapiens
Source: Enrichr library GTEx Tissues V8 2023
Set type: genes expressed above or below average in a tissue or tissue sample
Resource: https://gtexportal.org/home/

Up-regulated or higher (100):
SACK1A, CRABP2, RAET1L, TXNDC17, PAX9, DSG3, USH1G, SPRR1A, RAET1E, SCEL, KLK13, CIMAP2, KLK10, GJB2, CYSRT1, CAPN14, TMEM184A, EHF, S100A14, SERPINB3, GRHL3, RAB10, RABGGTA, ZDHHC13, PADI1,
CLCA2, TMPRSS11F, S100A2, SERPINB2, ECM1, GBP6, MPZL2, CAPN1, IL36A, TACSTD2, TMPRSS11E, ANXA1, S100A16, IL1RN, A2ML1, SAMD9, TGM3, LYPD2, TMPRSS11A, CSTA, KRT4, PITX1, GPR78, SPRR2A, MUC21,
EMP1, VSIG10L, RAET1G, KRT6A, GJB6, PRSS22, FABP5, FGFBP1, TTC22, S100A8, EPHA1, PRSS27, ADH7, ZNF185, SPINK5, TXN, BARX2, EPGN, SMAGP, KRT6B, FUT6, KRT15, TMEM40, CSTB, SERPINB1,
KLK12, RAB25, TRIM16, EPHA2, SPRR3, OTOP3, DYNAP, PPL, ALDH3A1, UGT1A7, SIM2, KRT13, MALL, SERPINB13, ENDOU, TGM1, AQP3, DSC2, NMU, FAM135A, TMPRSS4, GSTP1, CRNN, TMPRSS11B, RHCG

Set: Esophagus - Mucosa Male 30-39
